# decreased spinal cord size

Organism: Mus musculus
Source: Mouse Genome Informatics, Mammalian Phenotype annotations of single-gene genotypes

smaller appearance of the spinal cord

Genes whose perturbation gives this phenotype (13):
- Afg3l2 (AFG3-like AAA ATPase 2): Afg3l2<par>/Afg3l2<par> PMID:18337413; Afg3l2<Emv66>/Afg3l2<Emv66> PMID:18337413
- Cacna2d2 (calcium channel, voltage-dependent, alpha 2/delta subunit 2): Cacna2d2<du>/Cacna2d2<du> PMID:4177347
- Clp1 (CLP1, cleavage and polyadenylation factor I subunit): Clp1<em1Slac>/Clp1<em2Slac> PMID:34548404
- Hgs (HGF-regulated tyrosine kinase substrate): Hgs<tn>/Hgs<tn> PMID:6024256
- Ntf3 (neurotrophin 3): Ntf3<tm1Par>/Ntf3<tm1Par> PMID:7991545
- Pcdhg: Pcdhg<em5Rwb>/Pcdhg<em5Rwb> PMID:31877124; Pcdhg<em41Rwb>/Pcdhg<em41Rwb> PMID:31877124
- Ptk7 (PTK7 protein tyrosine kinase 7): Ptk7<chz>/Ptk7<chz> PMID:20704721
- Runx3 (runt related transcription factor 3): Runx3<tm1Yg>/Runx3<tm1Yg> PMID:12093746
- Shh (sonic hedgehog signaling molecule): Shh<tm1Chg>/Shh<tm1Chg> PMID:8837770
- Slc25a46 (solute carrier family 25, member 46): Slc25a46<atc>/Slc25a46<atc> PMID:28376086
- Vit (vitrin): Vit<tm1Koth>/Vit<tm1Koth> PMID:25331329
- Vps54 (VPS54 GARP complex subunit): Vps54<Gt(RRI497)Byg>/Vps54<Gt(RRI497)Byg> PMID:16244655
- Zfp24 (zinc finger protein 24): Zfp24<hmcns>/Zfp24<hmcns> PMID:20080941

Further genes annotated to more specific terms (1):
- Lama2 (laminin, alpha 2)

Identifier: MP:0000956
Synonyms: reduced spinal cord size; small spinal cord
Parent terms: is a abnormal spinal cord morphology
Child terms with annotated genes: decreased spinal cord weight (1)
